Organism: Mus musculus
Source: CellMarker 2.0
Tissue: Thyroid
Condition: Papillary Thyroid Carcinoma

Marker genes (1):
- Pou5f1 (POU domain, class 5, transcription factor 1): experiment (PMID 24302752)

Cell type: Cancer stem cell, Thyroid, Papillary Thyroid Carcinoma
Papers: Detection of thyroid cancer stem cells in papillary thyroid carcinoma. The Journal of clinical endocrinology and metabolism 2013 (PMID 24302752)
